L3MBTL2 (L3MBTL histone methyl-lysine binding protein 2) (part 4 of 4)
Homo sapiens, GTRD 20.06

Method: at least one ChIP-seq meta-cluster of the factor in the promoter, -1000 to +100 bp from the transcription start site

Bound genes, continued:
HAGLR, AC022784.3, MITD1, CALM2, CDK20, PHC2, MYMK, ENSG00000273340, ARNT2, ACTR2, ATP9B, PRAF2, SPOUT1, GPR63, MTO1, ENSG00000230899, DCK, ASPH, ENSG00000234690, SLC5A3, DPH2, RPF2, AC027449.1, ISCA1, ABI2,
ESM1, COL4A3, CAMK2B, LRRC63, SORD, ZNF195, ENSG00000225506, RRP12, ARSA, ZNF687, IMPDH1, ENSG00000227907, KCNA3, EIF3I, EFNB2, PDE2A-AS1, ENSG00000262660, MBOAT2, CABLES1, AL031665.2, ZNF274, RSAD1, CADPS2, ENSG00000278982, AVEN,
LPGAT1, CHID1, LONRF1, CHCHD1, CHCT1, CPED1, MYO15B, MICU1, PDXP-DT, TCEA2, ENSG00000174715, XRN1, ZBTB4, SLC35B1, GPRC5B, RNA5SP194, PRXL2C, SEPTIN9, NAV2, ACVR2B-AS1, RAPGEF3, AC034206.1, LOC105377603, ENSG00000229582, TRUB2,
CHKB-CPT1B, AC093677.2, RPL36P17, SFR1, GMFG, RFX3, ENSG00000279865, TBC1D2, SHQ1, PCBD2, AC079949.1, CNOT8, HS1BP3, FRG1HP, MANEA-DT, RNPC3, VPS45, SMAD5, HMGA1, C4orf36, RPS24, POLE2, BLM, C8orf33, TMEM132E-DT,
ENSG00000249116, RAD51D, COMMD7, TAF1C, ENSG00000260274, ZNF146, SPOP, SCYL1, RCAN3, SIAH1, ENSG00000226900, AP3M2, OTUB2, SCAPER, MTMR10, KCNT1, H2BW2, BTRC, BATF3, HTT, RNU6-1055P, LCP1, ENSG00000272896, MTCP1, CDC42SE1,
TOR4A, FBXO15, VPS54, ZNF487, SGPP1, DNAJC3, ZHX1-C8orf76, PNKP, CCDC28B, PGAP2, NFIA, FRG1CP, CYC1, ENSG00000279119, TNKS2-DT, CES3, MIR4659B, ENSG00000237854, EZH1, MYEOV, RFX2, TP53TG1, RNF115, TIPE1, CENPA,
RTEL1, ABCB9, WNT3, LRRC7, ARL10, STAG3, UNG, LETM2, KCMF1, SDC2, ALKBH6, MIR762HG, AFMID, SOCS6, ATP6V0D1-DT, CPNE1, MSL3P1, NABP1, RPL14, FABP5, NR3C1, ZNF70, PALM2AKAP2, MKLN1-AS, HCG18,
NFIA-AS1, NICN1, MCAM, ZNF420, MTCL1, SLC25A43, SULT4A1, ENSG00000280266, FAM221A, ZMYND11, PGRMC2, FUT4, LPGAT1-AS1, ATP6V1B1-AS1, FGF22, HEY2, DYNLT3, AC051649.1, PLEKHA4, LINC02901, ITPKA, DDX59, TRPV3, ERCC2, LNPEP,
TIMM13, POGLUT3, CTSL3P, PKP3, CENPU, WIPF2, RGS2, MIR22HG, AL138831.2, KCTD15, TMEM135, TM9SF3, CGGBP1, ENSG00000254518, ZIC5, LOC105374655, SH2D7, ANXA2, LRRC37A6P, DCBLD2, SMIM10L2B, GORASP2, ENSG00000228354, ENSG00000272869, ENSG00000277524,
MYCBP, DZIP1L, JUND, PIGP, MIR5696, P3H1, RNF19A, HTRA2, HEXB, PEAK3, SH3KBP1, CCSER2, RAB20, ZNF425, AHNAK, ZNF721, PYGL, TMED7-TICAM2, AC010319.3, PEF1, ENSG00000267314, TRADD, RNF207, NT5C3A, ITIH5,
RTL1, PSMB3, PDSS2, PIK3C2B, MEN1, PRSS16, AP001437.1, HNRNPL, AC087239.1, RFWD3, PPP1R36, UBE2R2, TADA2B, MGRN1, GPR137C, AGTRAP, FAT3, MARS2, USP22, ENSG00000261067, ENTPD1-AS1, SAMHD1, DUS2, POGZ, MAST2,
ENSG00000276718, EDC4, GPR156, APLP2, SNRPE, FRAT1, TIAL1, AIG1, NOCT, EPHB1, PTP4A3, MYNN, CBX4, LOC101927572, AHSA2P, CDC123, PEX5, ENSG00000227491, CCDC169, GRM7, ZNF774, NFIX, GINS2, RBM14, RASGEF1B,
C14orf93, BCL9L, MNAT1, PPP4R3B-DT, CROCCP2, NOTCH2NLA, CEP164, CEP290, SERTAD4, ENSG00000236380, MIR3178, NPHP3-AS1, AC008115.1, ASAH2B, RNU11, DLAT, ARAP3, MARCHF8, MORC2, SHARPIN, ERGIC3, TTLL1, ATL1, ZNF140, DDX19A,
TBKBP1, ARPC5, ENSG00000237276, AC004895.1, AEBP2, ETNK1-DT, SLC2A4, YARS1, SLC9A7P1, ENSG00000280194, ENSG00000249249, ZSCAN26, P3H4, ENSG00000266904, CHCHD2, SPNS1, ENSG00000197536, ENSG00000243501, QTGAL, PRPF40B, SPINT2, LSM8, RUNX3, MAP3K3, POLE4,
LBX2, MIR6508, SF3B1, PRPF3, TAF1B, TMCC1-DT, CCDC74A, RPP40, SRFBP1, MIR3912, KAT2A, AL135960.1, GTF2F2, SUCLG2-DT, ADORA2A, NRSN2, TTC17, ARID5A, RHCE, SOX7, PAM, ENSG00000145075, CPOX, BTD, CCDC82,
HSBP1, ACAD10, EEF1A1, GNL2, Z99943.1, ENSG00000237265, TRIM7, ARHGEF12, SLC68A1, VRK3, ENSG00000166272, NAXE, GTF2H4, ENSG00000226314, EHD1, GRAMD1A, AC116025.2, AL391869.1, OCIAD1, ASAP3, ENSG00000260000, AIFM1, ENSG00000242440, CENATAC, SEC11C,
P2RX2, FZD2, ENSG00000251298, LINC02361, SMAD1, HDAC4-AS1, KLKP1, FAM181B, ENSG00000196605, NAGA, ZNF654, S100Z, UACA, ENSG00000272969, LINC02851, PLCG1, SELENOOLP, TMEM273, KRT8, ACTR5, MYO1E, AC145285.3, ENSG00000206828, ENSG00000213189, INTS14,
EPS8L2, STX16-NPEPL1, ELAVL3, SPC25, SEPTIN2, ENSG00000278234, AL157813.1, PRICKLE3, SPDYC, LOC124904634, A2ML1, ENSG00000258957, ENSG00000156273, E2F2, CHLSN, CATSPER2P1, AC021016.3, AC079949.2, RPL21, NFE2L1, JUN, DNAI4, MARS1, SAMD4A, AC131235.3,
ENSG00000151067, STARD5, CHST10, ZNF513, MKKS, RNU1-2, AC091212.1, COA6, SOWAHC, MIR4754, DTYMK, KANTR, JAK2, PAWR, MTMR14, GDF15, NUP155, ENSG00000274167, CENPF, PSMD14, FEN1, AC114488.3, LOC105374524, BTG1, TRAF5,
CHST1, IFT81, NXT1, USP31, CAMK2N2, NPAT, CCSAP, CAPZA1, SHROOM1, TADA1, NR1D1, LPCAT4, ELK4, ENSG00000237945, H4C4, GRID1, LINC02026, CXorf58, TRIM59-IFT80, ANKRD39, SNRPA, AQP11, RPLP2, ENSG00000258072, AREG,
APOLD1, ENSG00000260657, SECISBP2, ENSG00000261645, ENSG00000271741, FZR1, ENSG00000259784, ZFP14, AL445645.1, CDC42EP1, URB2, AC005154.3, RPL29, ENSG00000116957, KDM8, ENSG00000268784, LINC01623, PLIN2, CWF19L1, DNAJC25-GNG10, GNL3L, ENSG00000254780, TULP3, HDAC1, NUTM1,
ENSG00000254973, AOPEP, KATNAL2, USP6NL, ATRX, EEPD1, GEMIN7, VPS13D, PRKCE, DHX34, FBXL2, RSL1D1, RASGRF1, DNAL4, HACD2, ZGPAT, PLAUR, DENND6A, LINC02987, FAM124A, ACIN1, NREP, ZNF892, TNFRSF4, PPAN-P2RY11,
ZZZ3, PDF, SHMT2, AP001120.1, TSC22D1, SINHCAF, AC073333.1, NDUFB10, ARHGEF10, ZNF594-DT, THSD4, AP4M1, PAX6, IQGAP2, LINC01164, RAPGEF2, SMPD1, SEH1L, ASNSD1, ENSG00000274798, VPS4A, ENSG00000225173, RAP2C, TCHP, RHOBTB3,
ZNF324B, ROPN1L, LINC01258, AC013565.3, NUMA1, RN7SL832P, PBK, ENSG00000230313, APOO, HEBP2, SRSF2, GIPC1, PREPL, ACTG1P14, RASSF4, RBM10, CSNK2B, CARD19, UBXN1, RBM27, ZCWPW1, SGMS1, DIS3L2, KRTAP2-4, SF3B3,
NT5C, ENSG00000232554, CENPN, CRY2, GALNT2, CASP2, SASS6, FAM228B, MIS18BP1, BRD9P1, TELO2, ALDOC, GPANK1, KCNC3, ZNF57, RPL10, POLR2J2, CHCHD2P1, MTHFD2, LMBRD1, KITLG, USP32, SAMD13, PRCP, TCFL5,
RPN1, ILRUN, TUBB2B, ZBED6, ENSG00000223631, VPS37B, AMPD2, AATF, C2CD4B, WHRN, ZNF300, AL359397.1, ENSG00000260018, AC254633.1, AC006974.2, MPC2, LIPT1, AKAP19, DHH-AS1, CCNYL2, CHEK1, MTBP, LAP3, CCNB1IP1, DDX31,
SCRN2, LINC01300, ENSG00000271616, M1AP, ZFYVE9, GTF3C3, ZNF582, DPP7, FBF1, ZNF470, USP25, ZBTB24, NIPA1, KIF20A, TXN, CCDC106, NKX3-2, SHB, RNF41, CSE1L-DT, MPDU1-AS1, CISD2, ACADM, ATP6V1G1, AC005342.1,
LINC02872, KAT6B, Metazoa_SRP, ENSG00000224063, CLPP, CDKN2B-AS1, PRPF19, NOMO2, ZNF214, DUSP23, MRPL41, AC022146.2, RPP38, SLC49A4, BCAT2, EMP2, SEC24D, FAM216A, IKZF5, FASTK, LOC124902108, PRF1, CLEC1A, ZNF473, RPL7A,
KLHDC8B, PDPR2P, NOB1, LIPT2-AS1, PUS1, CCDC88C, LGALS1, POLR3G, TNPO1, EARS2, TDRD3, ENSG00000267110, TMEM181, NFATC1, TTC12, MRPL12, TEF, ENSG00000111780, PTGFRN, PLD3, KLHDC2, GCK, HK2, PLK2, ZBTB49,
SCAI, ABCC10, ALG6, KDM7A, ARHGEF25, TXNDC16, AP002433.1, SNORD12C, APOBEC3B, TMPOP2, AK2, TIPRL, CKAP4, AC009133.2, LINC00463, AC008641.1, KBTBD8, RBM14-RBM4, CTSC, FANCI, SPTY2D1, TRIM13, USP27X, HOXC-AS1, PMS2CL,
AC243585.2, H3-3A, ENSG00000257718, MIR4638, LUZP4, ENSG00000248491, ENSG00000105889, ROR1, SLC25A48, GALNT11, ENSG00000267395, AC104662.2, NEU3, PTPRU, CHKA, KCNJ3, TUBGCP6, PRDM4, IL4I1, THOP1, ZNF19, ATP5MFP1, CT47C1, NLRP11, ZNF8-ERVK3-1,
ZNF225, DBP, KCNK5, SBF2-AS1, HYMAI, ENGASE, ANLN, DNAJA2-DT, AMIGO1, PICSAR, LINC01145, NKTR, AC122719.2, MCM7, UBE2V1, PITPNM1, LDLR, LINC02863, MCL1, RBPJ, AC125611.3, ENKUR, OCA2, HSPA9, VPS26B,
CD27-AS1, CXADR, RPL23AP79, ZNF594, ZCCHC12, ATIC, UNC119B, SLC36A3, STT3B, C22orf39, SIGMAR1, CATIP-AS1, SLC39A14, REEP4, FNDC10, ENSG00000223612, RPL36A-HNRNPH2, GALNT18, ATP2A1-AS1, SHISAL2B, MIR4458HG, TMEM123-DT, SLC25A4, LINC02105, STX7,
TMEM230, ENSG00000258728, IQCH-AS1, PSENEN, HDHD5-AS1, PBRM1, ZYX, TMEM131L, CLCN2, AC009522.1, SUGT1P4-STRA6LP-CCDC180, NHLRC3, AL359258.2, CPB2-AS1, AC090912.1, TMEM186, GPHN, CBLC, ARRDC1, MLLT10, SNRPD3, AC017083.1, SREBF1, GINS4, NYAP1,
MIR320A, ZNF587, NDRG3, ZNF670-ZNF695, TMEM164, EBPL, C9, SLC8A1, NBPF25P, ITGB1-DT, TGOLN2, MBL1P, FAM76B, INO80E, ZNF521, HNRNPR, ENSG00000280351, CHST12, NDUFAF4, TBC1D4, AC002094.4, ENSG00000271002, KATNB1, SEC24B, STAG3L1,
SLC25A28, TUT7, OSGEPL1-AS1, PDCL, PPP1R35-AS1, MRPS15, LINC01275, DNPEP-AS1, FGF14-IT1, LINC01779, DNM2, CFLAR, RUNX1T1, ZNF585A, SLCO2B1, ARHGAP25, CEBPB-AS1, HPS4, EEIG2, ATP10D, PRSS38, ALDH1L2, AC093591.2, KANK1, ANXA2R,
ZNF671, ENSG00000268849, AL445490.1, TMBIM6, RNF32-DT, GALK2, PCBP1, PRSS23, DEDD, COX16, CYB561D2, ENSG00000233246, AC016737.2, ILF3, BIVM, LRRN2, PROX1, VILL, ZNF582-DT, STAU1, LSS, PIBF1, ENSG00000270889, METRN, TACC3,
ZNF284, TLE6, SERPINB6, SERTAD1, MEPCE, SACK1F, C8orf82, CMTR1, ENSG00000257488, ZNF107, AIMP2, TRAF2, DGKH, ENSG00000235044, PRKAG2, TEDC2, ENSG00000269303, TP53I13, UBE2E3, TAF4B, LRP12, RBM33-DT, AL136141.1, AC104653.2, CASZ1,
LINC01502, ZNF547, MAEL, DEDD2, RPRD1B, AC126175.2, LRRC14, AGO1, NR4A2, SRF, DNAH17, UBR7, RAB29, PIMREG, ENSG00000253390, RN7SKP110, HPRT1, TRIM59, STX18, ABCB10, UVSSA, SYT17, PCDH8, ENSG00000235285, HMGCS1,
RNA5SP324, ENSG00000263884, MEIOB, AKAP11, SNF8, RTBDN, AKT1S1, LOC100996437, AC091965.1, SPSB4, DPY19L2P1, NIPSNAP1, TENT4A, LOC124904767, ZNF236, AL133467.2, ANK1, CCNL2, NNT, ZBTB38, KLF5, PRRC2A, KCNIP2-AS1, MAPRE3, ENSG00000266149,
G2E3, AL691403.2, ENSG00000251015, CENPE, GPRASP3, RAB11A, HDLBP, PRKAA2, PIGX, DEF8, RECQL, ENSG00000279821, TNFRSF10C, SNX18, CLIC1, FBXO27, SMYD3, MIR3663, POPDC1-AS1, WNT2B, MAP4K1-AS1, RNU2-63P, TRAV18, CREG2, PDK3,
RAB1A, TAF13, ATXN10, LDHA, MCEE, SCAP, MIEF1, TMTC1, RAB32, VARS1, MAPK8, CDHR2, AC135178.4, ENSG00000266950, BMF, NEMP2, L3HYPDH, PTOV1, NSUN5P2, DNAJC11, ETNK1, ENSG00000273998, SRCIN1, SMIM14-DT, PLEKHA2,
AC021188.1, XRCC2, MIR4650-2, ARFRP1, ABCG1, VTRNA1-3, ATP6V0B, CKLF-CMTM1, ZNF276, CD300LB, LRIG3-DT, TBL3, RNH1, SDS, ECI2, PARD3B, ATP6AP1, HILPDA, MOSPD2, S100A10, RN7SL774P, ENSG00000244009, MYO5B, CMTM7, ENSG00000254860,
ARID1A, RP2, IL1R1, SH3BP1, HNRNPK, ZCRB1, ENSG00000245059, NAGK, CTHRC1, SLC12A7, CHIC1, BST1, MCM8, LOC101929073, CCDC88B, VWA8, APPL1, CCDC191, LINC01686, ATP6V1C1, SLC30A6-DT, ESF1, SPECC1L-ADORA2A, CDK5RAP2, TNFRSF8,
NLRP1, HAGHL, CD163L1, ENSG00000182912, BCL6B, NUCB1-AS1, AL023881.1, EPC1-AS1, MKNK1, ENSG00000225407, CD300A, APC2, PTGER2, ENSG00000279075, PRR14, ATP6V1B2, PCNX4, IRAK1BP1, GAR1-DT, ENSG00000268595, PTPN4, RPSAP65, LSM14B, TRMT5, SRPK1,
FBXL17, TH2LCRR, FAM50B, MIER1, AC069287.3, OPN3, B4GALNT1, COPS8, DYNLT2, TSPAN5, LINC01551, THAP7-AS1, DGAT2-DT, ABCA17P, U2SURP, RMND5A, BLTP2, MBTD1, KPNA4, ZBTB32, CTNNA2, CNIH3, SOX21-AS1, ENSG00000258446, CDON,
ENSG00000261220, PRIM1, CEACAM19, IGFBP6, CPNE3, LINC02226, AC017100.1, LAMTOR4, SDHAF3, SNAP25, SAT1-DT, AC020978.4, TMEM121, FAM171A2, ATP23, RNVU1-15, GTF2E1, ATP1B1, LOC730668, LINC00958, ENSG00000206145, DDR2, CLCN5, MMP16, GATA6-AS1,
ENSG00000250535, SEC23IP, SHROOM3, ENSG00000283332, MTX3, NLN, HERC2, ETS2, GTF2H3, MTF2, ANO10, SPPL2A, ENSG00000228007, RGL2, ADAMTS6, CSPG5, C9orf85, RGS5, ICAM1, MRAP2, HAS3, PDCD2L, ALYREF, PYCR1, NOL10,
GPR199P, KPNA2, KICS2, LOC101929609, AL683813.1, ZBTB17, GDAP1, RGS19, MCUB, TMEM64, MYO3A, ADD2, MARVELD3, TLCD3B, CLVS2, HTD2, NOX5, DLX2, NUPR1, HBQ1, CDC42BPB, TIGAR, ENDOD1, TGFB2, PDHB,
MFAP1, ENSG00000234928, DCTN4, ENSG00000257723, SLC38A6, ENSG00000243193, STAP2, NAXD, TNFRSF17, SAXO6, RTN4RL1-AS1, ACOT7, ADGRG3, RBPJL, SLC35E1, SCN5A, ZNF790, CAMK4, FADS3, NPC1, SFT2D2, NOC3L, ELP6, ABCB6, UBE2Q2,
ENSG00000278822, ATRNL1, C4orf33, EFCAB13, USH1G, PHF5A, SNAI3-AS1, RMND5B, CDIP1, AGBL4, SLC27A1, EMBP1, LARS1, RNF157, LOC93429, CYP51A1, ANKRD53, GPKOW, NFATC2IP, MVB12A, SMAD2, GIPC2, TRAPPC9, ST3GAL2, LOC105369885,
ENSG00000279590, ADGRG6, LTV1, ENSG00000276302, EDRF1, ENSG00000279859, MIR4665, NBPF3, ARHGAP29-AS1, NUDT9, SLC67A1, AL138762.1, ATOSB, DYRK4, AP001363.2, H2AC16, RASA1, MRPL11, NCKAP5L, LOC107986277, LARGE2, MIR3939, MIR4435-2HG, CCDC59, NUP88,
RBM25, LOC283683, LOC101927259, CDKN2AIP, GDF2, ENSG00000217801, PPFIA4, SPRED3, ZNHIT3, ZNF551, ENSG00000268400, SLC20A2, C3orf80, ZHX3, PARGP1, CLDN12, KLK8, ZIC3, PACRGL, LINC00881, SNRNP200, ENSG00000273291, MINCR, GAMT, ENSG00000250129,
AL031710.2, PPP1R37, AC020765.2, ENSG00000260148, RFX5, AC027801.4, APBA2, VIM, AC100793.2, GPR153, ZMYND12, ANG, AC106739.1, ENSG00000233672, NECAP2, ISYNA1, MIR6853, DMAC2L, POC1B-GALNT4, PDGFB, DGKQ, DUSP19, SGTA, HERC2P9, POLI,
ENSG00000226853, FASTKD2, PPP4R4, MSR1, COMTD1, FAM199X, NEK7, PALB2, ZNF740, MSTO1, KCTD7, NCCRP1, ATP6V1G2, WDR89, ZNF496, SNHG16, DDX46, MTR, ZNF182, TEAD1, RNU6-972P, NDFIP2, ZNF600, PDZD2, RORA-AS1,
IL5, CLCNKB, ENSG00000264093, ENSG00000237298, UTP4, ETV6, LDHB, MMP17, HCP5, CABP1, HBM, DOCK7, PPFIBP1, WDR74, CILP2, WIZ, COMMD4, TGFB1, CHI3L2, MAT2B, PEAK1, CDCA4, TRIP4, MTNR1A, PRDX3,
MOB3A, HOMER2, PTPA, ENSG00000257135, GRM8, ADGRL1-AS1, GVQW3, MAX, CSK, ENSG00000237137, UBE2D3, MIR202HG, ISG15, TRIAP1, PTGES3, TASP1, SLC25A42, ISM2, AC093424.1, SNHG29, LCN2, REEP6, RMDN3, TBC1D24, ENSG00000280671,
SCYL3, NONO, SMCO4, HMGB3, CRTC3-AS1, WDR54, INCENP, GPATCH11, ENSG00000236153, SLCO5A1, FOXN3, TMEM59, ALDH16A1, PIGU, SLC38A12, BMP2K, ENSG00000273184, SCFD2, TP53BP1, RPS13, IL6ST, ENSG00000226419, BMP8A, GM2A, ENSG00000270412,
PRELID3BP5, DDX18, COX4I1, RBL1, CRCP, POLR2J2-UPK3BL1, LRRC71, DNAJC8, AP000439.3, RASD2, ACLY, KBTBD4, ENSG00000259867, FLT3, ALKBH3, ENSG00000255663, ENSG00000184220, ENSG00000188223, EIF1AD, LOC107984399, YPEL5, SNHG31, AZI2, AFAP1-AS1, AGPAT2,
CDC37L1, GNAO1-DT, HESX1, TGIF2, DDX42, ZNF417, TCF19, LINC01285, TIAM1, DPF2, PHC1, PRKD2, PIH1D1, NRIP3, AL139412.1, ENSG00000240429, CNNM4, THOC5, BRAT1, OXSM, ENSG00000203546, TMEM62, YTHDC1, RFX5-AS1, RORB,
ATG16L2, SH2B1, ENSG00000260282, AFF1, RPL36AL, ENSG00000254678, PNPO, MAGOH-DT, POGK, XKR6, RNA5SP243, ENSG00000276685, JAKMIP1, ARF4, AL118522.1, POLR2J3-UPK3BL2, ZNF706, STMN3, TESK2, SMARCA1, ADI1, LRRC75A, ENSG00000220412, SNRNP40, AC005625.1,
NUDT1, DYRK3, AP1S3, SH3PXD2B, AC020612.3, DXO, ETAA1, ENSG00000279901, ELL3, PHETA1, HSD17B7, FER1L4, RAB35, MTA1, SMAD7, UEVLD, FAM66B, ZFR, VDAC3, DCAF17, OBI1, ELOA-AS1, AC090826.2, EIF3J, ZNF566-AS1,
ALCAM, PCBP1-AS1, ABHD15, DPY19L1, SMG7, GUCY1A1, SGK1, NME1-NME2, IGF2BP3, TLL1, MYADM, UQCRFS1, ENSG00000275646, SMYD4, LGMN, ZFP91, ISG20L2, RF02164, CYB561A3, C1orf159, ENSG00000245910, COMMD10, RASSF8, HDHD3, ENSG00000247317,
SRSF5, LNC-LBCS, NOP16, UNKL, KLHDC10, ECT2, STARD7, LDHAL6A, CCT5, AF213884.3, DYNLRB2, TAT-AS1, UTP11, CDK17, TBK1, LMNB1, GOLGA1, TLCD3A, MND1, FBXO21, GINM1, ADAMTSL5, ENSG00000273025, ENSG00000273179, ENSG00000261832,
TSEN54, CADM4, TTC14, ENSG00000256030, MOK, TFB1M, ENSG00000259316, MAP2K1, G6PD, CHERP, BIRC3, ZRANB3, BRIP1, ENSG00000224032, COMMD9, ERCC6, GFAP, HDAC3, SRRT, DTD1, NQO2-AS1, FHIP2A, TRIM2, TMEM237, PCK1,
SFMBT2, AL353771.1, ENSG00000232332, WDTC1, ZNF786, ANO9, TIMM44, DNAJA3, DLGAP4-AS1, RRAGA, DLD, AC026691.1, MIR4710, NDUFV1, AC135048.3, RCBTB2, DNAJC9-AS1, LMO7-AS1, MAP3K5, ENSG00000259709, SOAT1, ENSG00000254013, HAPLN3, KLK1, FUCA2,
LINC02843, LTAP1, TBC1D30, MRTFB, HOXB3, UMPS, TSC22D1-AS1, HSPA6, LOC101928295, UGGT1, SH2B2, SNN, RPAIN, AC091045.1, RN7SL672P, DGCR8, PRPSAP2, AL049780.2, ENSG00000279322, TM9SF4, ENSG00000281311, PSMD13, ENSG00000277755, NIBAN2, KLHL21,
AC007375.3, MORC1, SP1, SLC25A39, TYW5, RPS6KC1, CSRP1-AS1, LOC124900275, OAS3, PDE7A, ENSG00000198106, MINDY1, TET2, TUSC3, GPSM2, PER2, RBM26, TIGD2, FAM47E, CHCHD10, TMEM18-DT, ALG8, ADPRS, LMCD1, PCCB,
STAB1, PDCD6IPP2, KCNK15, SBNO2, CFAP410, TDG, WNT1, CEBPA, NAE1, ELF2, NUB1, TASOR, ROBO3, FRG1BP, NUP58, NRM, PRMT2, MYCBP2-AS1, RGS11, ENSG00000278045, CC2D1A, RBM39, ZFP64, ZNF611, ATF6-DT,
RILPL1, RNF146, ZDHHC5, ENSG00000235151, SPCS3-AS1, SLC4A2, TAF9, KLF1, TONSL, RHAG, FAM107B, METTL5, ENSG00000227634, ZCCHC2, USP20, DSTN, LINC02593, COTL1, COL6A4P1, RAD52, IL13RA1, JAGN1, NBEAL1, ENSG00000163602, CFAP184,
PRKAR2A, ADARB2-AS1, DAGLB, AL022157.1, ENSG00000234350, ID2, ENSG00000277460, ST3GAL5, HIBCH, FMN1, FAHD2A, POU2F2, HMGB1, MOSPD3, FAM171B, ACBD5, DRC8, CEP128, SP7, PLPP7, ASNS, SLC25A23, RPS2P6, ENSG00000235910, PTCD1,
FZD4-DT, SYNGR4, OLFM2, FZD5, IFRD2, COX19, UNC5B, ENSG00000245904, DPM2, PPM1A, SIRT1, USP30, RTL8A, SORBS1, AC121338.2, NIBAN1, KDM4C, SKA2, PCSK4, SH3BGRL3, CERT1, SAE1, EOLA1-DT, CAP2, ZFHX3-AS1,
OSGEPL1, AANAT, RHBDD2, AC007563.2, ANAPC11, OGA, RCN3, ENSG00000253720, ACP1, ENSG00000265916, MIR5787, CP, SPOCK1, NIPA2, SPEG, DHRS7B, VHL, WDR24, ENSG00000261458, HERPUD2, LINC03065, DBNL, ZNF174, CCRL2, GOLGA3,
ZNF329, RDM1P5, SOHLH2, PIGL, DRAP1, AC012506.2, TSPAN7, CELF6, ENSG00000279446, SNORD55, PPEF1, CSRNP3, ENSG00000233038, HACL2, GGACT, VPS8, ZNF438, LEMD3, MAGEB1, BICC1, ENSG00000253133, TMED5, LOC101926907, ARL3, NRF1,
RETREG2, RANBP9, ENSG00000275198, AGO3, NXPE3, FCHO1, CCDC102A, RETREG3, AC009093.4, NAA60, FUBP1, HINFP, ARHGAP20, CTRB1, AKAP9, AC010980.1, CLCN7, MRPL27, HERC5, SMAP1, KLHL36, TFPT, CHST9, SETD6, TIMM21,
AL596094.1, HAUS1, PABPC1, CHRNE, ZNF18, GLCCI1, FAM111A, UNK, ASXL2, AC004702.1, CLUH, SMAD4, MAN2B2, USP28, HNRNPF, PDIA5, HACD3, CDK13, LMF2, LINC01018, GABRB3, MTMR2, SOS1, SLC7A5P1, CBLN3,
MRTO4, SNHG8, AP3B2, UBXN6, WIPI2, TMCO1, CHSY1, ENSG00000272442, SSR4, SAT1, MSH5, ZNF691, SYNRG, RMI1, PKNOX1, LINC01503, CCR5AS, CLCN3, ZFP36L2, TRIB3, ZDHHC7, ETFDH, RHOV, ROBO2, GDAP2,
ABHD5, RBM15, ITGA7, RAVER2, NUP93, ENSG00000249898, CAMKMT, FAR2, FAM174B, CSTF3, LOC101928087, QSER1, CNPPD1, AL023806.1, PRR13, SMPD2, CALU, CAPN14, SNORD25, RFX4, FAM78A, ACTR1A, HMOX2, AL360270.3, PFKFB3,
ZNF106, GDPD5, AC118553.1, OFD1, IKBKG, RANBP3, BEND6, AP001107.2, TSACC, GPR176, AQP10, ENSG00000276386, CACNA1B-AS2, ZNF84, PGAP6, DEPDC7, OSCP1, ATP2A2, AL160291.1, ENSG00000268870, MTLN, TRIM36, SCAF8, TEKT3, CD46P1,
SDC3, ATP4A, CDK14, PDE2A, PODXL2, AC006372.2, ENSG00000229407, PAM16, FMNL3, FOXA1, BTNL12P, R3HDM1, GPCPD1, ENSG00000255966, RPL27A, ATP6V1G2-DDX39B, ARF5, UROD, MID1IP1, YOD1, ENSG00000267188, GPR101, TRIP6, EEF1A2, COPB2,
SQLE, TRIM29, H2BC20P, DNPEP, EVI5, NIPSNAP2, NUCB2, ZNF248, IBA57, MFGE8, PPM1G, CTU1, BAIAP2L1, IQCB1, ENSG00000272741, PYCR3, TUT4, RAB36, LTBP1, ZC3H12A, CCND2, CRYBG2, GTF2H1, API5, ZNF511-PRAP1,
ZNF75A, TTC21B, ENSG00000259251, CITED2, PATL1, NEK8, NUP35, DCTD, POLR1E, GSK3B-DT, SCIRT, ENSG00000271443, ERCC5, DDX19A-DT, GRHL1, SLC25A13, FDPS, FNTB, DOCK8, HNRNPA0, NXN, RSU1, ZMYND15, BCLAF1, LINC00501,
KCNC4, WDR76, AUNIP, APOBEC3D, SMC1B, PLOD3, SCAT1, PLXDC2, CENPS-CORT, MYOM3, BICD2, LINC01162, CPNE8, CTR9, KIFC2, TNKS2, DDX1, UTP25, AMMECR1L, ACTG1P25, INKA2, ANKRD50, SCO2, NUBP1, ENSG00000280139,
CA8, PHAF1, ARMC1, IRX3, SSX9P, CRKL, PCMTD2, AK5, MAP3K2, RUMY1, SULF2, ZNF473-AS1, DIP2C-AS2, DMTF1-AS1, DYNC1LI2-DT, RAB24, POPDC1, PRR16, AGPAT5, DCAKD, ZC3HC1, RPS29, TPD52, SLC12A9, TTLL13,
PEX2, ARHGAP44, UFSP1, ESYT2, ENSG00000271991, WDR62, ENSG00000149443, DENND3, AL392046.1, SLC66A1, PRDM9, LOC100996660, SH3TC1, TCEAL8, TCEANC, STAMBP, ANGEL1, ENSG00000176933, CFAP99, LRIG3, QPCTL, FANCE, UFD1-AS1, MPDZ, ANXA6,
SLC17A5, EIF2AK4, ANKRD37, AFF4, CHD2, POLR2H, ACSL6, ENSG00000254829, CCDC148, NDUFA10, GLS2, CDKN1A, RASSF8-AS1, NME1, SLC9A5, GPR161, SYCE1L, KHDRBS1, KIF26A, MIR34AHG, LINC01602, PIGW, ALDH1A3-AS1, MIR4787, EXD2,
TOM1L2, ZNF121, VGLL2, SLC35F3, HDHD5, IMMP2L, ARK2N, COMMD8, C17orf67, ZNRD2, VSTM4, ENSG00000231643, COCH, HLTF, DNAJB3, RN7SL346P, SLC26A4, AC130343.2, ZNF16, BMI1, FGFRL1, CFAP251, BLOC1S1, UBE2C, TCL1B,
ENSG00000259115, PTGES3L, UNC79, UBQLN1, AC004771.4, CPVL, MPV17, PSMG4, RBAK-RBAKDN, SRGAP3, MRRF, SNRNP27, TTLL12, MDH1B, KPNB1, NUDT2, GXYLT1, DNAJB9, TEX19, HMGCL, NCOR2, PDXP, PAPSS2, SNORA50C, RNF4,
PCDHGC3, SRSF11, FAM219A, RPS6KA5, BOLA3, LACTB2, PRECSIT, AKIRIN2, PIK3CD, GALNT13, PURA, RND1, ARMCX6, GIT1, WWP2, MARVELD1, SLC67A1-AS, HNRNPUL2, TM9SF1, ZNF490, COX7A2, PHF7, TBX1, MIR5093, ENSG00000149557,
EIF5A2, PWWP3A, ASIC4, LINC02236, PSEN2, LINC00937, LINC00240, ZNF598, RRAD, CEP63, LONP1, TMEM263, EPM2A-DT, ZNF260, ENSG00000234261, PPARA, CDKN2D, PAFAH1B2, PIGC, NFATC4, ENSG00000158169, ENSG00000251026, APPL2, AMBRA1, KCNN2,
NAMPT-AS1, COL16A1, ZNF24, ZHX1, LINC00173, CTSB, CACYBP, SH3YL1, TEPSIN, AC137590.2, FAM86B1, RRP7BP, NSD2, ENSG00000231304, TTC1, WDR26, OAT, AK6, TPGS2, B4GALT4, MFAP4, CDC45, ENSG00000243280, ENSG00000212978, NARF-AS2,
MTHFSD, STMP1, DNAJC10, SLC30A9, LOC105374328, HROB, HAPSTR1, AL672277.1, SRPK2, HEG1, LYAR, KDM3A, NOP2, EIF2B3, PFKP, LINC02352, USF2, THBS3-AS1, FRMD6, CEP83, SETX, FEM1C, TAF6L, NBPF15, AC004803.1,
SNORD54, YAP1, CEP295, PGLS, RGMA, ZNF229, ENSG00000234509, CUL3, SLC6A6, LMOD1, LYRM9, LINC00528, MEGF9, ENSG00000280537, MRPS23, ENSG00000106540, C2CD2L, TMED1, MIF, MFSD11, AC092944.1, H3C6, RAP2B, WIPI1, RPA2,
LANCL1, TMEM161A, CHKB, LOC124900476, ENSG00000269038, CACNB2, LYPLAL1, AL121970.1, LYPD5, ZIC2, ARB2A, ACSL1, AQP8, DLC1, ARHGEF19, ANTXR2, PUM1, LINC00839, AC073263.2, CISD1, HAAO, AC012306.2, ENSG00000263627, NEMF, KIAA1958,
GABPB2
